Organism: Arabidopsis thaliana
Source: Gene Ontology annotations
Aspect: cellular component
Evidence codes: IBA biological aspect of ancestor; IDA direct assay; IEA electronic annotation

Genes annotated directly (12):
- AT1G15130 (Endosomal targeting BRO1-like domain-containing protein): located in, IDA PMID:26342016; IDA PMID:26902184; IEA
- AT2G32760 (UV radiation resistance-associated protein): located in, IDA PMID:29897620
- CYP5 (cyclophilin 5): located in, IDA PMID:18203920
- EXT-like (hydroxyproline-rich glycoprotein family protein): is active in, IBA | located in, IDA PMID:25010425; IEA
- MAG1 (Calcineurin-like metallo-phosphoesterase superfamily protein): located in, IDA PMID:16582012
- SKD1 (AAA-type ATPase family protein): located in, IDA PMID:17468262; IDA PMID:25010425
- SNX1 (sorting nexin 1): located in, IDA PMID:16582012
- VCL1 (vacuoleless1 (VCL1)): is active in, IDA PMID:34125904
- VPS2.1 (SNF7 family protein): is active in, IBA | located in, IDA PMID:21934143
- VPS26A (vacuolar protein sorting 26A): located in, IDA PMID:16582012
- VPS35C (VPS35 homolog C): located in, IDA PMID:16582012
- VPS60.1 (SNF7 family protein): is active in, IBA | located in, IDA PMID:20663085

Genes annotated directly: is active in, IBA (11):
- VPS24.1 (SNF7 family protein)
- VPS46.2 (SNF7 family protein)
- SNF7.2 (SNF7 family protein)
- VPS46.1 (vacuolar protein sorting 46.1)
- VPS2.2 (SNF7 family protein)
- VPS24.2 (SNF7 family protein)
- VPS20.2 (vacuolar protein sorting-associated protein 20.2)
- VPS2.3 (vacuolar protein sorting-associated protein 2.3)
- VPS60.2 (SNF7 family protein)
- VPS20.1 (SNF7 family protein)
- SNF7.1 (SNF7 family protein)

Genes annotated directly: located in, IEA (7):
- AT2G41980 (Protein with RING/U-box and TRAF-like domain)
- AT2G38410 (ENTH/VHS/GAT family protein)
- SINAT2 (uncharacterized protein)
- AT3G61790 (Protein with RING/U-box and TRAF-like domain)
- AT4G27880 (Protein with RING/U-box and TRAF-like domain)
- AT1G20110 (RING/FYVE/PHD zinc finger superfamily protein)
- AT2G17740 (Cysteine/Histidine-rich C1 domain family protein)

Further genes annotated to more specific terms (4):
ARA7, CR4, SNX2a, SNX2b

GO term: multivesicular body
A type of endosome in which regions of the limiting endosomal membrane invaginate to form internal vesicles; membrane proteins that enter the internal vesicles are sequestered from the cytoplasm.
Identifier: GO:0005771
Synonyms: multivesicular endosome; MVB; MVE
Parent terms: is a late endosome
Child terms with annotated genes: multivesicular body membrane (8)
